GO term: menadiol geranylgeranyltransferase activity
Species: Bos taurus
Database: Gene Ontology annotations
Description: Catalysis of the reaction: menadiol + (2E,6E,10E)-geranylgeranyl diphosphate = menaquinol-4 + diphosphate.
Identifier: GO:0120566
Parent terms: is a prenyltransferase activity
Aspect: molecular function
Evidence codes: IEA electronic annotation

Genes annotated directly (1):
- UBIAD1 (UbiA prenyltransferase domain containing 1): enables, IEA
